Organism: Homo sapiens
Source: miEAA, GO Annotations indirect mature

microRNAs (239):
hsa-miR-8089, hsa-miR-518d-5p, hsa-miR-6769b-5p, hsa-miR-23a-3p, hsa-miR-18a-3p, hsa-miR-505-3p, hsa-miR-4430, hsa-miR-3148, hsa-miR-3913-5p, hsa-miR-205-5p, hsa-miR-6787-3p, hsa-miR-3144-5p, hsa-miR-608, hsa-miR-3689d, hsa-miR-4295, hsa-miR-3679-3p, hsa-miR-6809-5p, hsa-miR-519a-5p, hsa-miR-548j-3p, hsa-miR-4659b-3p, hsa-miR-6887-3p, hsa-miR-196b-5p, hsa-miR-7162-5p, hsa-miR-29a-3p, hsa-miR-21-5p,
hsa-miR-4670-3p, hsa-miR-4423-5p, hsa-miR-4772-3p, hsa-miR-412-3p, hsa-miR-4789-3p, hsa-miR-4716-3p, hsa-miR-3156-5p, hsa-miR-516a-3p, hsa-miR-98-5p, hsa-miR-143-5p, hsa-miR-516b-3p, hsa-miR-4646-5p, hsa-miR-3122, hsa-miR-6810-5p, hsa-miR-3658, hsa-miR-23c, hsa-miR-34a-5p, hsa-miR-92b-3p, hsa-miR-4700-5p, hsa-miR-4742-3p, hsa-miR-4780, hsa-miR-2278, hsa-miR-377-5p, hsa-miR-6754-3p, hsa-miR-6780b-3p,
hsa-miR-1267, hsa-miR-6742-3p, hsa-miR-1343-3p, hsa-miR-519b-5p, hsa-miR-548ae-3p, hsa-miR-6890-3p, hsa-miR-5693, hsa-miR-187-5p, hsa-miR-676-5p, hsa-miR-628-5p, hsa-miR-6499-3p, hsa-miR-500a-3p, hsa-miR-548aj-3p, hsa-miR-3616-5p, hsa-miR-3688-3p, hsa-miR-6794-3p, hsa-miR-466, hsa-miR-3664-5p, hsa-miR-6766-5p, hsa-miR-4330, hsa-miR-3074-5p, hsa-miR-19a-5p, hsa-miR-19a-3p, hsa-miR-5692a, hsa-miR-24-3p,
hsa-miR-523-5p, hsa-miR-326, hsa-miR-580-5p, hsa-miR-26b-5p, hsa-miR-877-3p, hsa-miR-4801, hsa-miR-744-3p, hsa-miR-5196-5p, hsa-miR-4257, hsa-miR-4651, hsa-miR-504-3p, hsa-miR-892c-5p, hsa-miR-1293, hsa-miR-6795-3p, hsa-miR-573, hsa-miR-548x-3p, hsa-miR-520c-5p, hsa-miR-374a-5p, hsa-miR-6842-5p, hsa-miR-363-3p, hsa-miR-518f-5p, hsa-miR-7155-5p, hsa-miR-4635, hsa-miR-130a-3p, hsa-miR-630,
hsa-miR-1297, hsa-miR-518e-5p, hsa-miR-586, hsa-miR-31-5p, hsa-miR-197-5p, hsa-miR-5700, hsa-miR-548am-3p, hsa-miR-4731-3p, hsa-miR-4433a-3p, hsa-miR-6794-5p, hsa-miR-4652-5p, hsa-miR-363-5p, hsa-miR-4667-5p, hsa-miR-4667-3p, hsa-miR-450a-1-3p, hsa-let-7f-5p, hsa-miR-19b-3p, hsa-miR-17-5p, hsa-miR-548v, hsa-miR-548ah-3p, hsa-miR-3191-3p, hsa-miR-548c-3p, hsa-miR-6783-3p, hsa-miR-4483, hsa-miR-6732-3p,
hsa-miR-7110-5p, hsa-miR-3135b, hsa-miR-5197-5p, hsa-miR-4659a-3p, hsa-miR-4795-5p, hsa-miR-7152-5p, hsa-miR-5093, hsa-miR-3194-3p, hsa-miR-6752-5p, hsa-miR-7162-3p, hsa-miR-6745, hsa-miR-6769a-5p, hsa-miR-4768-3p, hsa-miR-3185, hsa-miR-891a-3p, hsa-miR-4465, hsa-miR-222-3p, hsa-miR-6826-3p, hsa-let-7d-5p, hsa-miR-204-3p, hsa-miR-10a-5p, hsa-miR-4729, hsa-miR-130a-5p, hsa-miR-3907, hsa-miR-3132,
hsa-miR-6851-5p, hsa-miR-6849-3p, hsa-let-7i-5p, hsa-miR-564, hsa-miR-335-5p, hsa-miR-490-3p, hsa-miR-623, hsa-miR-4668-5p, hsa-miR-506-5p, hsa-miR-4500, hsa-let-7b-5p, hsa-miR-6086, hsa-miR-10b-5p, hsa-miR-2115-5p, hsa-miR-4643, hsa-miR-5186, hsa-miR-939-3p, hsa-miR-5582-3p, hsa-miR-625-5p, hsa-miR-23b-3p, hsa-miR-942-3p, hsa-let-7g-5p, hsa-miR-6513-5p, hsa-miR-3977, hsa-miR-5691,
hsa-miR-25-3p, hsa-miR-29b-3p, hsa-let-7e-5p, hsa-miR-6875-3p, hsa-miR-522-5p, hsa-miR-32-3p, hsa-let-7c-5p, hsa-miR-338-3p, hsa-miR-18a-5p, hsa-miR-6805-5p, hsa-let-7a-5p, hsa-miR-4639-3p, hsa-miR-125b-5p, hsa-miR-6501-5p, hsa-miR-6805-3p, hsa-miR-32-5p, hsa-miR-4777-5p, hsa-miR-330-5p, hsa-miR-367-3p, hsa-miR-6837-3p, hsa-miR-649, hsa-miR-4709-3p, hsa-miR-455-3p, hsa-miR-4458, hsa-miR-3652,
hsa-miR-5698, hsa-miR-141-5p, hsa-miR-125a-5p, hsa-miR-6732-5p, hsa-miR-130b-3p, hsa-miR-6748-5p, hsa-miR-6507-5p, hsa-miR-6847-5p, hsa-miR-4278, hsa-miR-548aq-3p, hsa-miR-544b, hsa-miR-6516-5p, hsa-miR-454-3p, hsa-miR-92a-3p, hsa-miR-1304-3p, hsa-miR-335-3p, hsa-miR-4747-5p, hsa-miR-7851-3p, hsa-miR-6852-5p, hsa-miR-526a-5p, hsa-miR-367-5p, hsa-miR-4537, hsa-miR-8065, hsa-miR-7847-3p, hsa-miR-301a-3p,
hsa-miR-221-3p, hsa-miR-301b-3p, hsa-miR-6736-3p, hsa-miR-122-5p, hsa-miR-520g-5p, hsa-miR-106a-3p, hsa-miR-3666, hsa-miR-627-3p, hsa-miR-1229-5p, hsa-miR-26a-5p, hsa-miR-6756-5p, hsa-miR-10b-3p, hsa-miR-637, hsa-miR-519c-5p

microRNA set: negative regulation of toll-like receptor 4 signaling pathway (GO:0034144)
